jumpless
Drosophila melanogaster, FlyBase phenotype annotations (phenotypic class, or the anatomical structure affected)

Phenotype that is a inability to jump. This may be due to neurological or muscular defects.

Identifier: FBcv:0000713
Parent terms: is a abnormal jumping
Aspect: phenotypic class

Genes whose perturbation gives this phenotype (2):
- CG10948 (uncharacterized protein): anw<1> PMID:41002027
- unc-4 (unc-4): unc-4<DBD> PMID:32216875
